Organism: Danio rerio
Source: ZFIN single-gene phenotypes, by affected structure or process
Aspect: zebrafish anatomy

Genes whose perturbation gives this phenotype (6):
- cert1a (ceramide transporter 1a): (decreased amount) WT + MO1-cert1a ZDB-PUB-080422-17
- lamc1 (laminin subunit gamma 1): (axon decreased amount) lamc1<m86/m86> (AB) ZDB-PUB-970210-14
- neo1a (neogenin 1a): (axon decreased amount) WT + MO2-neo1a ZDB-PUB-040415-3
- pink1 (PTEN induced kinase 1): (disorganized) AB + MO1-pink1 + MO2-pink1 ZDB-PUB-080826-16
- lamb1a (laminin subunit beta 1a): (axon decreased amount) lamb1a<m189/m189> (AB) ZDB-PUB-970210-14
- lama1 (laminin subunit alpha 1): (axon decreased amount) lama1<m190/m190> (AB) ZDB-PUB-970210-14

Further genes annotated to more specific terms (23):
- cenpw (centromere protein W)
- cnr1 (cannabinoid receptor 1)
- cdh11 (cadherin 11, type 2, OB-cadherin (osteoblast))
- foxh1 (forkhead box H1)
- mdga2a (MAM domain containing glycosylphosphatidylinositol anchor 2a)
- slc2a2 (solute carrier family 2 member 2)
- slc2a1a (solute carrier family 2 member 1a)
- mapk8ip3 (mitogen-activated protein kinase 8 interacting protein 3)
- sat
- npc2.1 (NPC intracellular cholesterol transporter 2, tandem duplicate 1)
- pax2a (paired box 2a)
- abhd12 (abhydrolase domain containing 12, lysophospholipase)
- lot
- mib1 (MIB E3 ubiquitin protein ligase 1)
- fmr1 (fragile X messenger ribonucleoprotein 1)
- end
- l1camb (L1 cell adhesion molecule, paralog b)
- unm_m569
- prdm1a (PR domain containing 1a, with ZNF domain)
- cntn2 (contactin 2)
- uhi
- l1cama (L1 cell adhesion molecule, paralog a)
- hmgcs1 (3-hydroxy-3-methylglutaryl-CoA synthase 1 (soluble))

Phenotype: brainstem and spinal white matter
CNS white matter that is part of the brain stem or spinal cord.
Identifier: ZFA:0000318
Synonyms: brain stem and spinal tract/commissure; brain stem/spinal tracts and commissures
Parent terms: is a white matter; part of brainstem
Child terms with annotated genes: lateral longitudinal fasciculus (10); medial longitudinal fasciculus (20); ansulate commissure (2); dorsal longitudinal fasciculus (3)
